microRNA set: Casp9
Species: Rattus norvegicus
Database: miEAA, miRTarBase mature

microRNAs (1):
- rno-miR-133a-3p
